# cerebral arterial disease

Organism: Homo sapiens
Source: Harmonizome dataset DISEASES Experimental Gene-Disease Association Evidence Scores
Set type: disease
Association: gene-disease associations by integrating evidence from experimental studies
Measurement: genetic association by data aggregation from genome-wide association and other genetic association studies

Genes (15):
- SYK (spleen associated tyrosine kinase)
- RNF213 (ring finger protein 213)
- RBBP8 (RB binding protein 8, endonuclease)
- RP1 (RP1 axonemal microtubule associated)
- SOX17 (SRY-box transcription factor 17)
- CNNM2 (cyclin and CBS domain divalent metal cation transport mediator 2)
- STARD13 (StAR related lipid transfer domain containing 13)
- EDNRA (endothelin receptor type A)
- BOLL (boule RNA binding protein)
- SF3B1 (splicing factor 3b subunit 1)
- ANKRD44 (ankyrin repeat domain 44)
- PLCL1 (phospholipase C like 1 (inactive))
- BET1L (Bet1 golgi vesicular membrane trafficking protein like)
- ALDH2 (aldehyde dehydrogenase 2 family member)
- GPR137B (G protein-coupled receptor 137B)
